Compounds and their targets, Probes & Drugs
Organism: Homo sapiens

PD091649: CNR1 (cellular pActivity 6.66)
PD242815: CNR1 (cellular pActivity 6.66)
PD091891: CNR1 (cellular pActivity 6.67)
PD091066: CNR1 (cellular pActivity 6.68)
PD092656: CNR1 (cellular pActivity 6.7)
Hydroxy-¦Ã-sanshool: CNR1 (cellular pActivity 6.74); CNR2 (cellular pActivity 6.71)
AMAUROMINE: CNR1 (cellular pActivity 6.75)
PD091963: CNR1 (cellular pActivity 6.76)
PD092311: CNR1 (cellular pActivity 6.77); CNR2 (cellular pActivity 7.1)
PD089772: CNR1 (cellular pActivity 6.78); CNR2 (cellular pActivity 6.43)
PD241823: CNR1 (cellular pActivity 6.79)
PD090401: CNR1 (cellular pActivity 6.8)
PD090423: CNR1 (cellular pActivity 6.81)
SLV-330: CNR1 (cellular pActivity 6.81)
PD090425: CNR1 (cellular pActivity 6.82); CNR2 (cellular pActivity 6.51)
CB1R Allosteric modulator 3: CNR1 (cellular pActivity 6.83)
PD092114: CNR1 (cellular pActivity 6.83); CNR2 (cellular pActivity 6.36)
UR-144: CNR1 (cellular pActivity 6.83); CNR2 (cellular pActivity 8.14)
PD090415: CNR1 (cellular pActivity 6.84); CNR2 (cellular pActivity 6.26)
PD091192: CNR1 (cellular pActivity 6.85); CNR2 (cellular pActivity 8.44)
PD090789: CNR1 (cellular pActivity 6.88)
PD093603: CNR1 (cellular pActivity 6.89)
PD090419: CNR1 (cellular pActivity 6.93)
PD192583: CNR1 (cellular pActivity 6.93); CNR2 (cellular pActivity 6.89)
PD090159: CNR1 (cellular pActivity 6.94); CNR2 (cellular pActivity 6.12)
PD092650: CNR1 (cellular pActivity 6.96)
PD089037: CNR1 (cellular pActivity 6.96); CNR2 (cellular pActivity 6.21)
PD089778: CNR1 (cellular pActivity 7.0)
PD090411: CNR1 (cellular pActivity 7.02)
PD093621: CNR1 (cellular pActivity 7.02)
SLV-326: CNR1 (cellular pActivity 7.02)
PD090413: CNR1 (cellular pActivity 7.05)
PD089756: CNR1 (cellular pActivity 7.1)
PD089746: CNR1 (cellular pActivity 7.1); CNR2 (cellular pActivity 8.24)
PD090399: CNR1 (cellular pActivity 7.16)
PD092658: CNR1 (cellular pActivity 7.16)
PD241903: CNR1 (cellular pActivity 7.2)
PD089770: CNR1 (cellular pActivity 7.25)
PD089784: CNR1 (cellular pActivity 7.25); CNR2 (cellular pActivity 6.96)
PD228200: CNR1 (cellular pActivity 7.25); CNR2 (cellular pActivity 8.66)
